# Pancreas

Organism: Homo sapiens
Source: miEAA, TAM TissueSpecific precursor

microRNAs (2):
- hsa-mir-216a
- hsa-mir-217
